Disease: progressive muscular atrophy
Species: Homo sapiens
Database: Rat Genome Database disease ontology annotations
Identifier: DOID:318
Synonyms: Duchenne-Aran muscular atrophy; progressive muscular atrophies; progressive spinal muscular atrophy; pure progressive muscular atrophy
Parent terms: is a spinal muscular atrophy; is a motor neuron disease
Evidence codes: IAGP association of genotype and phenotype

Genes annotated directly (2):
- MTM1 (myotubularin 1): IAGP from ClinVar PMID:10063835
- SEC24A (SEC24 homolog A, COPII component): IAGP from ClinVar PMID:25741868
